Organism: Mus musculus
Source: Gene Ontology annotations
Aspect: biological process
Evidence codes: IBA biological aspect of ancestor; IEA electronic annotation; IGI genetic interaction; IMP mutant phenotype; ISO sequence orthology; NAS non-traceable author statement; TAS traceable author statement

Genes annotated directly (23):
- Camk2b (calcium/calmodulin-dependent protein kinase II, beta): acts upstream of or within, IMP (occurs in cerebellum) PMID:19503086
- Dlg4 (discs large MAGUK scaffold protein 4): acts upstream of or within, IGI with Syngap1 (occurs in hippocampus CA1) PMID:12427827
- Drd2 (dopamine receptor D2): acts upstream of or within, IMP (occurs in corpus striatum) PMID:9169514
- Fcgr2b (Fc receptor, IgG, low affinity IIb): involved in, IMP (occurs in Ammon's horn) PMID:23921129
- Grik1 (glutamate receptor, ionotropic, kainate 1): involved in, TAS PMID:15537878
- Grik2 (glutamate receptor, ionotropic, kainate 2 (beta 2)): acts upstream of or within, IMP (occurs in hippocampus) PMID:11182092; IMP (occurs in hippocampus) PMID:12947409; IMP (occurs in amygdala) PMID:15673679; IMP (occurs in auditory cortex) PMID:15673679; 1 more
- Grin1 (glutamate receptor, ionotropic, NMDA1 (zeta 1)): acts upstream of or within, IMP (occurs in hippocampus) PMID:10818139; IMP (occurs in corpus striatum) PMID:17015831; IMP (occurs in dentate gyrus) PMID:17313573
- Grm5 (glutamate receptor, metabotropic 5): acts upstream of or within, IMP (occurs in hippocampus CA1) PMID:16024054 | involved in, IEA
- Hras (Hras proto-oncogene, GTPase): acts upstream of or within, IMP (occurs in hippocampus CA1) PMID:12427827
- Kcnj10 (potassium inwardly-rectifying channel, subfamily J, member 10): acts upstream of or within, IMP (occurs in hippocampus) PMID:17942730
- Kras (Kras proto-oncogene, GTPase): acts upstream of or within, IGI with Nf1 (occurs in hippocampus CA1) PMID:11793011
- Neto1 (neuropilin (NRP) and tolloid (TLL)-like 1): involved in, IMP PMID:19243221
- Nf1 (neurofibromin 1): acts upstream of or within, IGI with Kras (occurs in hippocampus CA1) PMID:11793011; IMP (occurs in hippocampus CA1) PMID:11793011
- Rab11a (RAB11A, member RAS oncogene family): involved in, ISO; IEA
- Rab5a (RAB5A, member RAS oncogene family): involved in, IBA
- Rab8a (RAB8A, member RAS oncogene family): involved in, ISO; IEA
- Rims1 (regulating synaptic membrane exocytosis 1): acts upstream of or within, IMP PMID:11797010
- S100b (S100 protein, beta polypeptide, neural): involved in, NAS PMID:11891290
- Snca (synuclein, alpha): acts upstream of or within, IMP (occurs in hippocampus) PMID:15510220
- Syngap1 (synaptic Ras GTPase activating protein 1 homolog (rat)): acts upstream of or within, IGI with Dlg4 (occurs in hippocampus CA1) PMID:12427827; IMP (occurs in hippocampus CA1) PMID:12427827; IMP (occurs in hippocampus) PMID:15781580
- Syngr1 (synaptogyrin 1): involved in, IMP PMID:10595519
- Synpo (synaptopodin): involved in, IMP (occurs in hippocampal neuron; occurs in telencephalon) PMID:12928494
- Syp (synaptophysin): involved in, IMP PMID:10595519

Genes annotated directly: involved in, ISO (7):
- Agt (angiotensinogen)
- App (amyloid beta precursor protein)
- Bdnf (brain derived neurotrophic factor)
- Egr1 (early growth response 1)
- Grin2a (glutamate receptor, ionotropic, NMDA2A (epsilon 1))
- Grin2b (glutamate receptor, ionotropic, NMDA2B (epsilon 2))
- Lnpep (leucyl/cystinyl aminopeptidase)

Further genes annotated to more specific terms (9):
Ephb2, Fxr1, Kit, Kdr, Shank3, Fxr2, Nptn, Neurl1a, Fmr1

GO term: regulation of long-term neuronal synaptic plasticity
A process that modulates long-term neuronal synaptic plasticity, the ability of neuronal synapses to change long-term as circumstances require. Long-term neuronal synaptic plasticity generally involves increase or decrease in actual synapse numbers.
Identifier: GO:0048169
Parent terms: is a regulation of neuronal synaptic plasticity
Child terms with annotated genes: positive regulation of long-term neuronal synaptic plasticity (11)
